# BL8525 (CLASP2)

Organism: Homo sapiens
Source: Harmonizome dataset NURSA Protein Complexes
Set type: protein complex
Association: protein-protein complex associations by identification of protein in complex recovered using IP-MS
Measurement: protein complex by immuno-precipitation followed by mass spectrometry

Genes (135):
- ACTG1 (actin gamma 1)
- ACTG2 (actin gamma 2, smooth muscle)
- AHCYL1 (adenosylhomocysteinase like 1)
- AHCYL2 (adenosylhomocysteinase like 2)
- AHNAK (AHNAK nucleoprotein)
- AKAP9 (A-kinase anchoring protein 9)
- ANXA2 (annexin A2)
- AP5Z1 (adaptor related protein complex 5 subunit zeta 1)
- ARG1 (arginase 1)
- B3GLCT (beta 3-glucosyltransferase)
- BAG2 (BAG cochaperone 2)
- BAG3 (BAG cochaperone 3)
- BEND3 (BEN domain containing 3)
- C4B (complement C4B (Chido/Rodgers blood group))
- CAD (carbamoyl-phosphate synthetase 2, aspartate transcarbamylase, and dihydroorotase)
- CAPZB (capping actin protein of muscle Z-line subunit beta)
- CCAR2 (cell cycle and apoptosis regulator 2)
- CCT8 (chaperonin containing TCP1 subunit 8)
- CDK5RAP2 (CDK5 regulatory subunit associated protein 2)
- CDSN (corneodesmosin)
- CLASP1 (cytoplasmic linker associated protein 1)
- CLASP2 (cytoplasmic linker associated protein 2)
- CLIP1 (CAP-Gly domain containing linker protein 1)
- CLIP2 (CAP-Gly domain containing linker protein 2)
- CLTB (clathrin light chain B)
- CPAP (centrosome assembly and centriole elongation protein)
- DCD (dermcidin)
- DDB1 (damage specific DNA binding protein 1)
- DDX17 (DEAD-box helicase 17)
- DDX5 (DEAD-box helicase 5)
- DES (desmin)
- DNAH5 (dynein axonemal heavy chain 5)
- DNAJA1 (DnaJ heat shock protein family (Hsp40) member A1)
- DSG1 (desmoglein 1)
- DSP (desmoplakin)
- DYNC1H1 (dynein cytoplasmic 1 heavy chain 1)
- EEF1A1 (eukaryotic translation elongation factor 1 alpha 1)
- EEF1A2 (eukaryotic translation elongation factor 1 alpha 2)
- EPRS1 (glutamyl-prolyl-tRNA synthetase 1)
- EXOSC6 (exosome component 6)
- FASTKD4 (FASTK mitochondrial RNA regulator 4)
- FLNA (filamin A)
- FTHL17 (ferritin heavy chain like 17)
- GAPDH (glyceraldehyde-3-phosphate dehydrogenase)
- GCC2 (GRIP and coiled-coil domain containing 2)
- GPSM1 (G protein signaling modulator 1)
- H2BC10 (H2B clustered histone 10)
- HNRNPM (heterogeneous nuclear ribonucleoprotein M)
- HNRNPU (heterogeneous nuclear ribonucleoprotein U)
- HRNR (hornerin)
- HSP90AB1 (heat shock protein 90 alpha family class B member 1)
- HSPA1B (heat shock protein family A (Hsp70) member 1B)
- HSPA1L (heat shock protein family A (Hsp70) member 1 like)
- HSPA2 (heat shock protein family A (Hsp70) member 2)
- HSPA5 (heat shock protein family A (Hsp70) member 5)
- HSPA6 (heat shock protein family A (Hsp70) member 6)
- HSPA8 (heat shock protein family A (Hsp70) member 8)
- HSPB1 (heat shock protein family B (small) member 1)
- HSPB8 (heat shock protein family B (small) member 8)
- HSPH1 (heat shock protein family H (Hsp110) member 1)
- IARS1 (isoleucyl-tRNA synthetase 1)
- IGFBP3 (insulin like growth factor binding protein 3)
- JUP (junction plakoglobin)
- KARS1 (lysyl-tRNA synthetase 1)
- KNSTRN (kinetochore localized astrin (SPAG5) binding protein)
- LMNA (lamin A/C)
- LONRF2 (LON peptidase N-terminal domain and ring finger 2)
- LYZ (lysozyme)
- MAN2A2 (mannosidase alpha class 2A member 2)
- MAP7 (microtubule associated protein 7)
- MARK2 (microtubule affinity regulating kinase 2)
- MARS1 (methionyl-tRNA synthetase 1)
- MKNK2 (MAPK interacting serine/threonine kinase 2)
- MTCL1 (microtubule crosslinking factor 1)
- MTCL2 (microtubule crosslinking factor 2)
- MTCL3 (MTCL family member 3)
- MTREX (Mtr4 exosome RNA helicase)
- NPM1 (nucleophosmin 1)
- OSBPL10 (oxysterol binding protein like 10)
- OSBPL11 (oxysterol binding protein like 11)
- OSBPL9 (oxysterol binding protein like 9)
- PBRM1 (polybromo 1)
- PDCD10 (programmed cell death 10)
- PEAK3 (PEAK family member 3)
- PFKP (phosphofructokinase, platelet)
- POLD1 (DNA polymerase delta 1, catalytic subunit)
- PRDX1 (peroxiredoxin 1)
- PRKDC (protein kinase, DNA-activated, catalytic subunit)
- PRPF8 (pre-mRNA processing factor 8)
- PRPH (peripherin)
- PRRC2C (proline rich coiled-coil 2C)
- PSTPIP2 (proline-serine-threonine phosphatase interacting protein 2)
- PTPN12 (protein tyrosine phosphatase non-receptor type 12)
- PTPN18 (protein tyrosine phosphatase non-receptor type 18)
- RAB33B (RAB33B, member RAS oncogene family)
- RARS1 (arginyl-tRNA synthetase 1)
- RFC2 (replication factor C subunit 2)
- RGPD8 (RANBP2 like and GRIP domain containing 8)
- RIF1 (replication timing regulatory factor 1)
- RPL10 (ribosomal protein L10)
- RPL18 (ribosomal protein L18)
- RPL7 (ribosomal protein L7)
- RPL8 (ribosomal protein L8)
- RPS3 (ribosomal protein S3)
- RPS8 (ribosomal protein S8)
- RPS9 (ribosomal protein S9)
- RUVBL1 (RuvB like AAA ATPase 1)
- RUVBL2 (RuvB like AAA ATPase 2)
- SEC16A (SEC16 homolog A, endoplasmic reticulum export factor)
- SHC1 (SHC adaptor protein 1)
- SLC19A3 (solute carrier family 19 member 3)
- SLC46A3 (solute carrier family 46 member 3)
- SMARCE1 (SWI/SNF related BAF chromatin remodeling complex subunit E1)
- SNRNP200 (small nuclear ribonucleoprotein U5 subunit 200)
- SPAG5 (sperm associated antigen 5)
- TARDBP (TAR DNA binding protein)
- TBK1 (TANK binding kinase 1)
- THSD1 (thrombospondin type 1 domain containing 1)
- TOP2A (DNA topoisomerase II alpha)
- TRIM21 (tripartite motif containing 21)
- TRIP13 (thyroid hormone receptor interactor 13)
- TUBA1C (tubulin alpha 1c)
- TUBA3E (tubulin alpha 3e)
- TUBA4A (tubulin alpha 4a)
- TUBB (tubulin beta class I)
- TUBB2A (tubulin beta 2A class IIa)
- TUBB4B (tubulin beta 4B class IVb)
- TUBB6 (tubulin beta 6 class V)
- TUBB7P (tubulin beta 7 pseudogene)
- UBR5 (ubiquitin protein ligase E3 component n-recognin 5)
- VIM (vimentin)
- WNK1 (WNK lysine deficient protein kinase 1)
- WRNIP1 (WRN helicase interacting protein 1)
- YWHAB (tyrosine 3-monooxygenase/tryptophan 5-monooxygenase activation protein beta)
- ZBTB7A (zinc finger and BTB domain containing 7A)
